Organism: Homo sapiens
Source: Orphanet rare diseases and associated genes

Associated genes (1):
- SMS (spermine synthase): disease-causing germline mutation(s) (loss of function), PMID:23805436

Disease: X-linked intellectual disability, Snyder type
X-linked intellectual disability, Snyder type is a rare X-linked intellectual disability syndrome characterized by hypotonia, asthenic build with diminished muscle mass, severe generalized psychomotor delay, unsteady gait and moderate to severe intellectual disability, as well as a long, thin, asymmetrical face with prominent lower lip, long fingers and toes and nasal, dysarthric or absent speech. Bone abnormalities (e.g., osteoporosis, kyphoscoliosis, fractures, joint contractures) are also characteristic. Myoclonic, or myoclonic-like, seizures and renal abnormalities have been associated in some patients.
Identifier: ORPHA:3063
Parent terms: is a Multiple congenital anomalies/dysmorphic syndrome-intellectual disability; is a Genetic multiple congenital anomalies/dysmorphic syndrome-intellectual disability
